Organism: Mus musculus
Source: Rat Genome Database disease ontology annotations
Evidence codes: IAGP association of genotype and phenotype; ISO sequence orthology

Genes annotated directly (1):
- Pdcd10 (programmed cell death 10): IAGP from MouseDO; ISO from CTD; ISO from OMIM; 6 more | exacerbates, ISO PMID:25122144 | onset, ISO PMID:17041941

Disease: cerebral cavernous malformation 3
A cerebral cavernous malformation that has material basis in mutation in the PDCD10 gene on chromosome 3q26.1.
Identifier: DOID:0060671
Synonyms: CCM3; cerebral cavernous malformations 3; PDCD10-related disorder
Parent terms: is a autosomal dominant disease; is a intellectual disability; is a Familial Cerebral Cavernous Malformation; is a Micrognathism
